# heterotaxy, visceral, 1, X-linked

Organism: Homo sapiens
Source: GenCC gene-disease validity submissions

Genes (1):
- ZIC3 (Zic family zinc finger 3): moderate (x-linked, Ambry Genetics); strong (x-linked, Labcorp Genetics (formerly Invitae)) PMID:24123890; definitive (x-linked, G2P); strong (x-linked, PanelApp Australia) PMID:20452998 PMID:27406248

Identifier: MONDO:0010607
